GO term: negative regulation of chemokine (C-C motif) ligand 5 production
Species: Mus musculus
Database: Gene Ontology annotations
Description: Any process that stops, prevents, or reduces the frequency, rate, or extent of production of chemokine (C-C motif) ligand 5.
Identifier: GO:0071650
Synonyms: negative regulation of CCL5 production; negative regulation of RANTES production; negative regulation of Regulated upon Activation, Normal T-cell Expressed, and Secreted production
Parent terms: is a negative regulation of chemokine production; is a regulation of chemokine (C-C motif) ligand 5 production
Regulates: negatively regulates chemokine (C-C motif) ligand 5 production
Aspect: biological process
Evidence codes: IEA electronic annotation; IMP mutant phenotype; ISO sequence orthology; ISS sequence or structural similarity

Genes annotated directly (5):
- Arg2 (arginase type II): involved in, IMP PMID:27074721
- Mul1 (mitochondrial ubiquitin ligase activator of NFKB 1): involved in, ISS; IEA; ISO
- Oas3 (2'-5' oligoadenylate synthetase 3): involved in, IEA; ISO
- Sirpa (signal-regulatory protein alpha): involved in, IMP (occurs in macrophage; part of cellular response to lipopolysaccharide) PMID:17954568
- Ticam2 (TIR domain containing adaptor molecule 2): involved in, ISO
